Organism: Homo sapiens
Source: miEAA, GO Annotations indirect mature

microRNAs (684):
hsa-let-7a-5p, hsa-let-7b-5p, hsa-let-7c-5p, hsa-let-7d-5p, hsa-let-7e-5p, hsa-let-7f-5p, hsa-let-7g-5p, hsa-let-7i-5p, hsa-miR-1-3p, hsa-miR-101-3p, hsa-miR-103a-3p, hsa-miR-106a-3p, hsa-miR-106a-5p, hsa-miR-106b-5p, hsa-miR-10a-5p, hsa-miR-10b-5p, hsa-miR-1178-3p, hsa-miR-1197, hsa-miR-1199-5p, hsa-miR-1207-5p, hsa-miR-122-5p, hsa-miR-1224-3p, hsa-miR-1225-3p, hsa-miR-1226-3p, hsa-miR-1227-3p,
hsa-miR-122b-3p, hsa-miR-122b-5p, hsa-miR-1233-3p, hsa-miR-1238-3p, hsa-miR-124-3p, hsa-miR-1249-5p, hsa-miR-1250-3p, hsa-miR-1255a, hsa-miR-1255b-5p, hsa-miR-125a-3p, hsa-miR-125a-5p, hsa-miR-125b-5p, hsa-miR-126-3p, hsa-miR-1260a, hsa-miR-1260b, hsa-miR-127-3p, hsa-miR-1272, hsa-miR-1273h-5p, hsa-miR-1277-5p, hsa-miR-128-3p, hsa-miR-129-5p, hsa-miR-1296-3p, hsa-miR-1297, hsa-miR-1301-3p, hsa-miR-1307-3p,
hsa-miR-130b-5p, hsa-miR-1321, hsa-miR-1324, hsa-miR-134-5p, hsa-miR-1343-5p, hsa-miR-135b-3p, hsa-miR-137-3p, hsa-miR-140-5p, hsa-miR-142-3p, hsa-miR-143-3p, hsa-miR-143-5p, hsa-miR-145-5p, hsa-miR-146a-3p, hsa-miR-146a-5p, hsa-miR-148b-3p, hsa-miR-149-3p, hsa-miR-150-5p, hsa-miR-151a-5p, hsa-miR-151b, hsa-miR-155-5p, hsa-miR-15a-5p, hsa-miR-15b-5p, hsa-miR-16-5p, hsa-miR-17-5p, hsa-miR-181a-2-3p,
hsa-miR-181a-5p, hsa-miR-181b-5p, hsa-miR-181c-5p, hsa-miR-181d-5p, hsa-miR-1827, hsa-miR-186-3p, hsa-miR-187-3p, hsa-miR-188-3p, hsa-miR-188-5p, hsa-miR-190a-3p, hsa-miR-191-5p, hsa-miR-1910-3p, hsa-miR-1914-5p, hsa-miR-1915-3p, hsa-miR-192-3p, hsa-miR-192-5p, hsa-miR-194-3p, hsa-miR-195-5p, hsa-miR-196a-5p, hsa-miR-196b-5p, hsa-miR-197-3p, hsa-miR-197-5p, hsa-miR-199a-3p, hsa-miR-199a-5p, hsa-miR-19b-1-5p,
hsa-miR-204-5p, hsa-miR-20a-5p, hsa-miR-20b-5p, hsa-miR-21-3p, hsa-miR-21-5p, hsa-miR-210-3p, hsa-miR-211-5p, hsa-miR-2114-5p, hsa-miR-2116-3p, hsa-miR-214-3p, hsa-miR-215-3p, hsa-miR-216a-5p, hsa-miR-216b-5p, hsa-miR-218-5p, hsa-miR-2392, hsa-miR-24-3p, hsa-miR-2467-3p, hsa-miR-2467-5p, hsa-miR-25-3p, hsa-miR-25-5p, hsa-miR-2682-3p, hsa-miR-26a-5p, hsa-miR-26b-3p, hsa-miR-26b-5p, hsa-miR-27a-3p,
hsa-miR-28-5p, hsa-miR-296-5p, hsa-miR-29a-3p, hsa-miR-29a-5p, hsa-miR-29b-3p, hsa-miR-29c-3p, hsa-miR-302a-3p, hsa-miR-302b-3p, hsa-miR-302b-5p, hsa-miR-302c-3p, hsa-miR-302d-3p, hsa-miR-302d-5p, hsa-miR-302e, hsa-miR-3065-5p, hsa-miR-3074-3p, hsa-miR-30a-5p, hsa-miR-30b-3p, hsa-miR-30b-5p, hsa-miR-30c-1-3p, hsa-miR-30c-2-3p, hsa-miR-30c-5p, hsa-miR-30d-5p, hsa-miR-30e-5p, hsa-miR-31-5p, hsa-miR-3118,
hsa-miR-3121-5p, hsa-miR-3125, hsa-miR-3127-3p, hsa-miR-3132, hsa-miR-3135b, hsa-miR-3136-5p, hsa-miR-3149, hsa-miR-3150a-3p, hsa-miR-3150b-3p, hsa-miR-3154, hsa-miR-3155a, hsa-miR-3155b, hsa-miR-3156-3p, hsa-miR-3156-5p, hsa-miR-3160-3p, hsa-miR-3161, hsa-miR-3163, hsa-miR-3167, hsa-miR-3175, hsa-miR-3180-5p, hsa-miR-3183, hsa-miR-3187-3p, hsa-miR-3189-5p, hsa-miR-3190-5p, hsa-miR-3191-5p,
hsa-miR-3192-3p, hsa-miR-3194-3p, hsa-miR-3198, hsa-miR-32-5p, hsa-miR-3200-5p, hsa-miR-320a-3p, hsa-miR-320c, hsa-miR-324-3p, hsa-miR-324-5p, hsa-miR-328-3p, hsa-miR-328-5p, hsa-miR-329-3p, hsa-miR-330-3p, hsa-miR-331-3p, hsa-miR-331-5p, hsa-miR-335-3p, hsa-miR-335-5p, hsa-miR-337-5p, hsa-miR-339-5p, hsa-miR-33a-3p, hsa-miR-340-3p, hsa-miR-340-5p, hsa-miR-34a-5p, hsa-miR-34b-3p, hsa-miR-34c-5p,
hsa-miR-3529-5p, hsa-miR-3606-3p, hsa-miR-361-3p, hsa-miR-3612, hsa-miR-3614-5p, hsa-miR-362-3p, hsa-miR-362-5p, hsa-miR-3622a-3p, hsa-miR-3622b-3p, hsa-miR-363-3p, hsa-miR-3650, hsa-miR-3652, hsa-miR-3667-3p, hsa-miR-367-3p, hsa-miR-3672, hsa-miR-3674, hsa-miR-3675-3p, hsa-miR-3682-5p, hsa-miR-3689a-3p, hsa-miR-3689a-5p, hsa-miR-3689b-3p, hsa-miR-3689b-5p, hsa-miR-3689c, hsa-miR-3689d, hsa-miR-3689e,
hsa-miR-3689f, hsa-miR-369-3p, hsa-miR-3691-3p, hsa-miR-3691-5p, hsa-miR-3713, hsa-miR-372-3p, hsa-miR-373-3p, hsa-miR-374a-5p, hsa-miR-374b-5p, hsa-miR-375-3p, hsa-miR-376a-3p, hsa-miR-376b-3p, hsa-miR-376b-5p, hsa-miR-376c-5p, hsa-miR-377-5p, hsa-miR-379-5p, hsa-miR-382-5p, hsa-miR-383-3p, hsa-miR-3916, hsa-miR-3920, hsa-miR-3925-5p, hsa-miR-3926, hsa-miR-3927-3p, hsa-miR-3929, hsa-miR-3941,
hsa-miR-3943, hsa-miR-410-3p, hsa-miR-411-5p, hsa-miR-421, hsa-miR-424-5p, hsa-miR-4252, hsa-miR-4257, hsa-miR-4261, hsa-miR-4262, hsa-miR-4270, hsa-miR-4271, hsa-miR-4273, hsa-miR-4275, hsa-miR-4282, hsa-miR-4284, hsa-miR-4287, hsa-miR-429, hsa-miR-4292, hsa-miR-4293, hsa-miR-4294, hsa-miR-4308, hsa-miR-4309, hsa-miR-431-5p, hsa-miR-4313, hsa-miR-4319,
hsa-miR-4323, hsa-miR-433-3p, hsa-miR-4421, hsa-miR-4423-3p, hsa-miR-4430, hsa-miR-4433a-3p, hsa-miR-4433b-5p, hsa-miR-4435, hsa-miR-4436a, hsa-miR-4438, hsa-miR-4439, hsa-miR-4441, hsa-miR-4447, hsa-miR-4451, hsa-miR-4458, hsa-miR-4464, hsa-miR-4465, hsa-miR-4470, hsa-miR-4472, hsa-miR-4478, hsa-miR-4480, hsa-miR-4487, hsa-miR-4496, hsa-miR-4500, hsa-miR-4502,
hsa-miR-4503, hsa-miR-4505, hsa-miR-450b-3p, hsa-miR-4510, hsa-miR-4513, hsa-miR-4517, hsa-miR-451b, hsa-miR-452-3p, hsa-miR-4524a-3p, hsa-miR-4524b-3p, hsa-miR-4525, hsa-miR-4537, hsa-miR-455-3p, hsa-miR-4637, hsa-miR-4638-5p, hsa-miR-4642, hsa-miR-4645-3p, hsa-miR-4649-3p, hsa-miR-4650-3p, hsa-miR-4651, hsa-miR-4652-3p, hsa-miR-4653-3p, hsa-miR-4666a-3p, hsa-miR-4667-5p, hsa-miR-4670-3p,
hsa-miR-4677-3p, hsa-miR-4677-5p, hsa-miR-4678, hsa-miR-4679, hsa-miR-4684-3p, hsa-miR-4684-5p, hsa-miR-4685-3p, hsa-miR-4690-3p, hsa-miR-4691-5p, hsa-miR-4695-3p, hsa-miR-4695-5p, hsa-miR-4700-3p, hsa-miR-4700-5p, hsa-miR-4701-5p, hsa-miR-4704-3p, hsa-miR-4705, hsa-miR-4710, hsa-miR-4713-3p, hsa-miR-4713-5p, hsa-miR-4714-5p, hsa-miR-4717-3p, hsa-miR-4720-3p, hsa-miR-4722-3p, hsa-miR-4722-5p, hsa-miR-4723-3p,
hsa-miR-4725-3p, hsa-miR-4726-3p, hsa-miR-4728-5p, hsa-miR-4731-5p, hsa-miR-4732-5p, hsa-miR-4733-3p, hsa-miR-4735-5p, hsa-miR-4736, hsa-miR-4739, hsa-miR-4742-3p, hsa-miR-4743-3p, hsa-miR-4746-3p, hsa-miR-4748, hsa-miR-4752, hsa-miR-4753-3p, hsa-miR-4756-5p, hsa-miR-4758-3p, hsa-miR-4763-3p, hsa-miR-4768-3p, hsa-miR-4768-5p, hsa-miR-4772-5p, hsa-miR-4775, hsa-miR-4776-3p, hsa-miR-4777-3p, hsa-miR-4779,
hsa-miR-4781-5p, hsa-miR-4784, hsa-miR-4786-3p, hsa-miR-4786-5p, hsa-miR-4789-3p, hsa-miR-4789-5p, hsa-miR-4793-5p, hsa-miR-4802-3p, hsa-miR-4804-3p, hsa-miR-483-3p, hsa-miR-484, hsa-miR-485-5p, hsa-miR-486-3p, hsa-miR-488-5p, hsa-miR-490-3p, hsa-miR-491-5p, hsa-miR-495-3p, hsa-miR-496, hsa-miR-497-3p, hsa-miR-497-5p, hsa-miR-498-5p, hsa-miR-5000-3p, hsa-miR-5000-5p, hsa-miR-5003-3p, hsa-miR-500a-3p,
hsa-miR-500b-3p, hsa-miR-500b-5p, hsa-miR-501-5p, hsa-miR-5010-5p, hsa-miR-5011-5p, hsa-miR-503-3p, hsa-miR-504-3p, hsa-miR-505-3p, hsa-miR-505-5p, hsa-miR-5088-3p, hsa-miR-5089-5p, hsa-miR-5093, hsa-miR-511-3p, hsa-miR-512-3p, hsa-miR-513a-3p, hsa-miR-513c-3p, hsa-miR-5189-3p, hsa-miR-5193, hsa-miR-5196-3p, hsa-miR-5197-5p, hsa-miR-519d-3p, hsa-miR-520a-3p, hsa-miR-520a-5p, hsa-miR-520b-3p, hsa-miR-520c-3p,
hsa-miR-520d-3p, hsa-miR-520e-3p, hsa-miR-520g-3p, hsa-miR-520h, hsa-miR-525-5p, hsa-miR-526b-3p, hsa-miR-532-3p, hsa-miR-541-3p, hsa-miR-541-5p, hsa-miR-543, hsa-miR-544b, hsa-miR-548a-3p, hsa-miR-548ac, hsa-miR-548ae-3p, hsa-miR-548ah-3p, hsa-miR-548aj-3p, hsa-miR-548am-3p, hsa-miR-548ao-5p, hsa-miR-548aq-3p, hsa-miR-548ar-3p, hsa-miR-548at-5p, hsa-miR-548ax, hsa-miR-548az-3p, hsa-miR-548bb-3p, hsa-miR-548c-3p,
hsa-miR-548d-3p, hsa-miR-548e-3p, hsa-miR-548f-3p, hsa-miR-548g-3p, hsa-miR-548h-3p, hsa-miR-548j-3p, hsa-miR-548s, hsa-miR-548v, hsa-miR-548x-3p, hsa-miR-548z, hsa-miR-550b-2-5p, hsa-miR-552-5p, hsa-miR-558, hsa-miR-5580-3p, hsa-miR-5582-3p, hsa-miR-5583-3p, hsa-miR-5585-5p, hsa-miR-5586-3p, hsa-miR-5589-5p, hsa-miR-561-3p, hsa-miR-561-5p, hsa-miR-5681a, hsa-miR-5682, hsa-miR-5683, hsa-miR-5685,
hsa-miR-5688, hsa-miR-5691, hsa-miR-5692b, hsa-miR-5692c, hsa-miR-5693, hsa-miR-5696, hsa-miR-5698, hsa-miR-5699-3p, hsa-miR-5699-5p, hsa-miR-574-3p, hsa-miR-574-5p, hsa-miR-577, hsa-miR-5787, hsa-miR-579-3p, hsa-miR-582-5p, hsa-miR-588, hsa-miR-590-3p, hsa-miR-593-3p, hsa-miR-599, hsa-miR-603, hsa-miR-6077, hsa-miR-608, hsa-miR-6083, hsa-miR-6086, hsa-miR-6090,
hsa-miR-6127, hsa-miR-6129, hsa-miR-6130, hsa-miR-6133, hsa-miR-618, hsa-miR-619-3p, hsa-miR-619-5p, hsa-miR-627-3p, hsa-miR-627-5p, hsa-miR-631, hsa-miR-636, hsa-miR-638, hsa-miR-648, hsa-miR-649, hsa-miR-6499-3p, hsa-miR-650, hsa-miR-6504-3p, hsa-miR-6505-5p, hsa-miR-6506-5p, hsa-miR-6509-3p, hsa-miR-6511a-5p, hsa-miR-6511b-5p, hsa-miR-6513-3p, hsa-miR-6516-3p, hsa-miR-6516-5p,
hsa-miR-654-5p, hsa-miR-655-5p, hsa-miR-658, hsa-miR-663a, hsa-miR-664b-3p, hsa-miR-665, hsa-miR-670-3p, hsa-miR-671-5p, hsa-miR-6716-5p, hsa-miR-6727-3p, hsa-miR-6731-5p, hsa-miR-6734-3p, hsa-miR-6735-3p, hsa-miR-6736-3p, hsa-miR-6739-3p, hsa-miR-6744-5p, hsa-miR-6746-5p, hsa-miR-6749-3p, hsa-miR-6751-3p, hsa-miR-6751-5p, hsa-miR-6752-3p, hsa-miR-6752-5p, hsa-miR-6753-3p, hsa-miR-6754-5p, hsa-miR-6755-5p,
hsa-miR-6756-3p, hsa-miR-6756-5p, hsa-miR-6763-5p, hsa-miR-6764-5p, hsa-miR-6765-3p, hsa-miR-6766-5p, hsa-miR-6769a-3p, hsa-miR-6769a-5p, hsa-miR-6769b-3p, hsa-miR-6769b-5p, hsa-miR-6771-3p, hsa-miR-6771-5p, hsa-miR-6773-3p, hsa-miR-6777-3p, hsa-miR-6779-5p, hsa-miR-6780a-5p, hsa-miR-6780b-5p, hsa-miR-6781-3p, hsa-miR-6783-5p, hsa-miR-6784-5p, hsa-miR-6785-5p, hsa-miR-6787-3p, hsa-miR-6788-5p, hsa-miR-6791-5p, hsa-miR-6792-3p,
hsa-miR-6792-5p, hsa-miR-6795-5p, hsa-miR-6797-5p, hsa-miR-6799-5p, hsa-miR-6803-5p, hsa-miR-6805-3p, hsa-miR-6807-5p, hsa-miR-6808-5p, hsa-miR-6809-3p, hsa-miR-6811-5p, hsa-miR-6817-3p, hsa-miR-6818-3p, hsa-miR-6818-5p, hsa-miR-6819-3p, hsa-miR-6824-5p, hsa-miR-6825-5p, hsa-miR-6826-3p, hsa-miR-6827-3p, hsa-miR-6827-5p, hsa-miR-6830-5p, hsa-miR-6831-5p, hsa-miR-6832-3p, hsa-miR-6832-5p, hsa-miR-6833-3p, hsa-miR-6835-3p,
hsa-miR-6835-5p, hsa-miR-6838-5p, hsa-miR-6840-3p, hsa-miR-6841-3p, hsa-miR-6842-5p, hsa-miR-6847-3p, hsa-miR-6849-3p, hsa-miR-6855-3p, hsa-miR-6856-3p, hsa-miR-6857-3p, hsa-miR-6859-5p, hsa-miR-6864-3p, hsa-miR-6866-3p, hsa-miR-6867-5p, hsa-miR-6869-5p, hsa-miR-6871-3p, hsa-miR-6873-3p, hsa-miR-6877-3p, hsa-miR-6879-3p, hsa-miR-6883-5p, hsa-miR-6884-3p, hsa-miR-6884-5p, hsa-miR-6885-5p, hsa-miR-6887-5p, hsa-miR-6893-5p,
hsa-miR-6895-3p, hsa-miR-7-1-3p, hsa-miR-7-2-3p, hsa-miR-7-5p, hsa-miR-708-5p, hsa-miR-7106-5p, hsa-miR-7107-3p, hsa-miR-7109-3p, hsa-miR-7109-5p, hsa-miR-7110-3p, hsa-miR-7110-5p, hsa-miR-7111-3p, hsa-miR-7114-5p, hsa-miR-7150, hsa-miR-7151-3p, hsa-miR-7152-5p, hsa-miR-7153-3p, hsa-miR-7156-5p, hsa-miR-7159-5p, hsa-miR-7160-5p, hsa-miR-7162-3p, hsa-miR-744-3p, hsa-miR-744-5p, hsa-miR-7515, hsa-miR-765,
hsa-miR-766-3p, hsa-miR-766-5p, hsa-miR-767-5p, hsa-miR-769-3p, hsa-miR-7843-3p, hsa-miR-7844-5p, hsa-miR-7849-3p, hsa-miR-7851-3p, hsa-miR-7855-5p, hsa-miR-7977, hsa-miR-8055, hsa-miR-8056, hsa-miR-8081, hsa-miR-8085, hsa-miR-8089, hsa-miR-8485, hsa-miR-873-3p, hsa-miR-875-3p, hsa-miR-876-5p, hsa-miR-877-3p, hsa-miR-877-5p, hsa-miR-887-5p, hsa-miR-889-3p, hsa-miR-924, hsa-miR-92a-2-5p,
hsa-miR-92a-3p, hsa-miR-92b-3p, hsa-miR-93-5p, hsa-miR-937-5p, hsa-miR-939-5p, hsa-miR-940, hsa-miR-942-3p, hsa-miR-942-5p, hsa-miR-98-5p

microRNA set: T cell activation (GO:0042110)
